# LYRM5

Organism: Homo sapiens
Source: Enrichr library BioPlex 2017
Set type: proteins that physically interact with the named protein or belong to its complex
Resource: http://bioplex.hms.harvard.edu/

Genes (10):
SPATA20, CCZ1, ETFB, NT5DC2, NADK2, NDUFAB1, ETFA, EVL, MRPL46, KLHL22
